Transcription factor: ZNF688 (zinc finger protein 688)
Species: Homo sapiens
Database: ChEA3 tissue library, osteoblast
Content: genes co-expressed with the factor in samples of this tissue

Co-expressed genes (300):
TRAPPC6A, MTLN, AIFM3, H4C15, SMIM1, NEURL2, RP11-33I11.3, CARD16, RAB44, DPM3, MRPL34, CH17-124M20.1, AC245100.1, MED30, RIDA, OXLD1, REM2, SERPINB10, RP11-1016B18.1, FEM1AP3, RP11-597D13.7, SLCO1B1, AC090498.1, KRTAP10-12, RP11-3L10.3,
CICP11, CMC4, AC055733.1, PRR23C, BORCS7-ASMT, SUMO2P17, RP1-296G17.3, RPL32P29, SLC2A4, ZNF771, STKLD1, OR7C2, TUBB8P4, ARIH2OS, IGLV2-23, OR4C48P, LKAAEAR1, CRYBA1, MLIP, OR2T35, H2BC9, RP11-321E2.8, RP11-321E2.9, ZNF648, UGT1A10,
RP11-10G12.1, RP11-734J24.1, UGT2B27P, OR4F15, RP11-134E15.2, OR1D3P, SATL1, RP11-759A9.2, CFAP141, INSM2, PKP4P1, RP4-765C7.2, FBXL15, IL23R, RPL7P61, PRAP1, SYCE1L, MTCO2P31, APOB, SPDYE4, RP1-249H1.3, OR1E3, RP11-693I21.1, RPL19P18, IGHD,
C19orf81, FRG2IP, OR4C7P, RP11-3K16.1, RP11-639F1.2, RP5-1055C14.6, DNAJC19, LCE1E, RPS3AP47, TEX47, RP11-217O12.1, RP11-583F24.3, RP11-83J16.1, RP11-820K3.3, AC010412.1, AC022405.1, OR5M13P, TARM1, GSG1L2, PRSS29P, APOC3, FAM30B, HMX2, MARK2P5, AQP4,
LGALS4, SIGLEC22P, OR7E145P, SNX18P23, RPL21P135, CTD-2396E7.7, LL22NC03-88E1.17, DEFB4B, TAAR4P, NICOL1, OR7A15P, RAB28P1, PDLIM1P1, RP11-158I3.1, GSTA9P, TCEAL5, RNF19BPY, ADAM2, RP11-641C17.4, UBE2WP1, CTD-2651C21.3, RP11-343H5.4, IGLV6-57, TMPRSS11E, RPA2P2,
OR7E156P, RP11-496B10.1, RP11-690D19.1, LRAT, AC004022.8, TRAJ16, ZNF965P, NDUFAF8, GUCA2B, CTB-70D19.1, RP11-98P2.1, MTCO3P20, LHX3, IGHV1-3, RP11-358D17.1, RP3-375P9.2, OR2AK2, CYP4F44P, OR51A8P, RP11-515C16.1, UGT2B28, TRAJ42, OSBPL9P4, GOLGA5P1, C1orf167,
RP11-630H24.3, SOX14, AF228730.5, DHFRP2, RP11-399L7.3, RP11-463J7.3, RPSAP65, BCRP6, DUXAP3, KRT18P43, RP11-104D21.2, RP11-191L9.5, RP11-488I4.2, RP11-507F16.1, TRAPPC2P7, TRBV7-7, AC009892.2, AC079907.1, AC138623.1, CTB-49A3.1, FLT1P1, HMGN2P22, LOC401913, MED13P1, MTND1P17,
OR4A21P, RBMY1F, RHAG, RP11-10F11.3, RP11-12N13.2, RP11-368M16.8, RP11-393B14.2, RP11-424I3.1, RP11-812E19.13, RPL12P5, ELOCP12, ELOCP6, VN1R65P, RBMY1J, CKS1BP7, BCL9P1, SSX2, CEACAMP9, DEFB105A, AC009541.1, CETN1, CLK3P2, DYNLT2B, RP11-263C16.2, RPSAP14,
RP11-44M6.3, TEX13D, OR4A5, RPL23AP36, RP11-427E4.1, CLPSL1, GCNT1P5, GAPDHP51, WNT10A, RPS23P6, AC073476.1, ABHD17AP3, OR6C64P, RP1-101K10.4, RP11-247I13.6, RPS2P46, RP11-613M5.2, EPS8L3, RP11-107P7.6, RP11-134L4.2, GU182352.1, OR4F17, LGALS7, MTCYBP29, AC006326.3,
AC138517.5, RP11-404F10.5, H2AC18, RP11-580P21.1, OLFM3, SLC22A10, RP11-270C12.3, BOLA1, ACTR3BP2, CTD-2014B16.1, TRPM6, RP5-1128N12.2, AMMECR1LP1, KRT126P, KRTAP10-2, OR10Y1P, CTD-2037K23.1, HBA1, TCERG1L, RP11-229C3.4, DEFB118, CTB-25J19.1, FAM24A, RP11-432M8.9, IFT43,
CTD-2062F14.2, PRAMEF33, OR2W5, RP11-603J24.7, KCNJ16, RP11-633G11.1, MEIG1, RP11-521C20.1, AC009506.2, GPM6A, FDX1, LRRC26, H3C8, PHOX2A, HNRNPH1P2, POTEM, OTOP2, ZNF524, C7orf33, TEX29, LYZL2, GKAP1, RP11-218F4.2, ADGRE1, TRIM51,
OR1I1, MRPL32, DNAJB5P1, COA5, SNX18P14, PNLIPRP2, SS18L2, MTATP6P9, RP11-716D19.1, RPL7P1, H2AJ, AC007969.5, RP3-344J20.3, RP11-398J16.1, KRTAP4-4, FGF19, LCE1C, TCEAL1, RPS27P15, RP11-476I15.6, RP11-108M9.5, DOCK8-AS1, RPL31, MRPL15P1, RP11-508N22.6
